absent nasal septum
Mus musculus, Mouse Genome Informatics, Mammalian Phenotype annotations of single-gene genotypes

absence of the structure that separates the two nasal cavities

Identifier: MP:0004872
Parent terms: is a abnormal nasal septum morphology

Genes whose perturbation gives this phenotype (9):
- Col2a1 (collagen, type II, alpha 1): Col2a1<tm1.1Ksec>/Col2a1<tm1.1Ksec> PMID:20730911
- Gpc6 (glypican 6): Gpc6<tm1Lex>/Gpc6<tm1Lex> PMID:28696225
- Hhat (hedgehog acyltransferase): Hhat<Tg(TFAP2A-cre)1Will>/Hhat<Tg(TFAP2A-cre)1Will> PMID:23055936
- Lrp2 (low density lipoprotein receptor-related protein 2): Lrp2<27SH>/Lrp2<27SH> PMID:22555591
- Otx2 (orthodenticle homeobox 2): Otx2<tm1Sia>/Otx2<+> PMID:7590242
- Prtg (protogenin): Prtg<tm1.1Mjfn>/Prtg<tm1.1Mjfn> PMID:23744351
- Rdh10 (retinol dehydrogenase 10 (all-trans)): Rdh10<trex>/Rdh10<trex> PMID:17473173
- Tcof1 (treacle ribosome biogenesis factor 1): Tcof1<tm1Mjd>/Tcof1<+> PMID:16938878
- Vax1 (ventral anterior homeobox 1): Vax1<tm1Pgr>/Vax1<tm1Pgr> PMID:28771384
